# myricetin

Organism: Homo sapiens
Source: DSigDB
Evidence: text mining of abstracts

Genes named with it (14):
- ATP1B1 (ATPase Na+/K+ transporting subunit beta 1): PMID 21338912, 21338918, 19889640, 22578462, 23091356, 22522595
- AURKB (aurora kinase B): PMID 23258999, 22377900, 21468563, 21468563, 20471878, 20383279
- BBS9 (Bardet-Biedl syndrome 9): PMID 24282947, 24704688, 22819054, 23880468, 23135132, 20919719
- CASP3 (caspase 3): PMID 20617691, 24650056, 21549720, 24511002, 23438827, 22995388
- CDT1 (chromatin licensing and DNA replication factor 1): PMID 21751500, 22132944, 21442417, 21442417, 20636879, 21380815
- CYCS (cytochrome c, somatic): PMID 20339252, 23438827, 22846080, 21151442, 22696302
- CYGB (cytoglobin): PMID 22474525, 21442417, 20636879, 24791597, 20402563
- CYP2C8 (cytochrome P450 family 2 subfamily C member 8): PMID 22132944, 22132944, 20636879, 24791597, 24791597, 20883830
- GPX1 (glutathione peroxidase 1): PMID 20524817, 21699017, 21787576, 23232835, 22083509, 22581156
- INS (insulin): PMID 21785619, 22155175, 20645789, 22581156, 24872834, 20383279
- MMP1 (matrix metallopeptidase 1): PMID 20403460, 22795564, 23790863, 23790863, 22683914
- MMP9 (matrix metallopeptidase 9): PMID 20093107, 20093107, 22482362, 19804834, 19804834, 22683914
- SLC7A1 (solute carrier family 7 member 1): PMID 21699017, 21787576, 23567286, 21959819, 21382914, 21391110
- TNF (tumor necrosis factor): PMID 22846080, 23054013, 24168697, 24168697, 24681039
